# positive regulation of macrophage colony-stimulating factor signaling pathway

Organism: Canis lupus familiaris
Source: Gene Ontology annotations
Aspect: biological process
Evidence codes: IEA electronic annotation

Any process that activates or increases the frequency, rate or extent of macrophage colony-stimulating factor signaling pathway.

Genes annotated directly (1):
- CSF1 (colony stimulating factor 1): involved in, IEA

Identifier: GO:1902228
Synonyms: positive regulation of M-CSF signaling pathway; positive regulation of macrophage colony-stimulating factor signalling pathway; up regulation of M-CSF signaling pathway; up regulation of macrophage colony-stimulating factor signaling pathway; up regulation of macrophage colony-stimulating factor signalling pathway; up-regulation of M-CSF signaling pathway
Parent terms: is a positive regulation of cytokine-mediated signaling pathway; is a regulation of macrophage colony-stimulating factor signaling pathway
Regulates: positively regulates macrophage colony-stimulating factor signaling pathway
